Set: MP:0002702 decreased circulating free fatty acid level
Species: Mus musculus
Database: Enrichr library MGI Mammalian Phenotype 2017
Set type: genes associated with a phenotype

Genes (81):
- Cyb5d1 (cytochrome b5 domain containing 1)
- Chn1 (chimerin 1)
- Pon3 (paraoxonase 3)
- Ceacam16 (CEA cell adhesion molecule 16)
- Actb (actin, beta)
- Sec24a (SEC24 homolog A, COPII coat complex component)
- Scube3 (signal peptide, CUB domain, EGF-like 3)
- Ccny (cyclin Y)
- Bcat2 (branched chain aminotransferase 2, mitochondrial)
- Asxl1 (ASXL transcriptional regulator 1)
- Phyh (phytanoyl-CoA hydroxylase)
- Mier1 (MEIR1 treanscription regulator)
- Dixdc1 (DIX domain containing 1)
- Agpat2 (1-acylglycerol-3-phosphate O-acyltransferase 2)
- Inppl1 (inositol polyphosphate phosphatase-like 1)
- Cideb (cell death-inducing DNA fragmentation factor, alpha subunit-like effector B)
- Osm (oncostatin M)
- Scp2 (sterol carrier protein 2, liver)
- Rock2 (Rho-associated coiled-coil containing protein kinase 2)
- Ppm1l (protein phosphatase 1 (formerly 2C)-like)
- Nsun2 (NOL1/NOP2/Sun domain family member 2)
- Cldn19 (claudin 19)
- CCL13
- Krt7 (keratin 7)
- Cacna2d3 (calcium channel, voltage-dependent, alpha2/delta subunit 3)
- Apoa2 (apolipoprotein A-II)
- Mmp8 (matrix metallopeptidase 8)
- Nr1h4 (nuclear receptor subfamily 1, group H, member 4)
- Adra1b (adrenergic receptor, alpha 1b)
- Hnf4a (hepatic nuclear factor 4, alpha)
- Crebbp (CREB binding protein)
- Ctf1 (cardiotrophin 1)
- Mindy1 (MINDY lysine 48 deubiquitinase 1)
- Fgf21 (fibroblast growth factor 21)
- Acot13 (acyl-CoA thioesterase 13)
- Dip2b (disco interacting protein 2 homolog B)
- Plin2 (perilipin 2)
- Thsd1 (thrombospondin, type I, domain 1)
- Lpin2 (lipin 2)
- Dusp1 (dual specificity phosphatase 1)
- Pparg (peroxisome proliferator activated receptor gamma)
- Inpp5k (inositol polyphosphate 5-phosphatase K)
- Mlxipl (MLX interacting protein-like)
- Fgl1 (fibrinogen-like protein 1)
- Stard10 (StAR related lipid transfer domain containing 10)
- Ucp3 (uncoupling protein 3 (mitochondrial, proton carrier))
- Rarres2 (retinoic acid receptor responder (tazarotene induced) 2)
- Ahsg (alpha-2-HS-glycoprotein)
- Rnf169 (ring finger protein 169)
- Snf8 (SNF8, ESCRT-II complex subunit, homolog (S. cerevisiae))
- Bscl2 (BSCL2 lipid droplet biogenesis associated, seipin)
- Diaph3 (diaphanous related formin 3)
- Ncoa3 (nuclear receptor coactivator 3)
- Zzef1 (zinc finger, ZZ-type with EF hand domain 1)
- Slc2a4 (solute carrier family 2 (facilitated glucose transporter), member 4)
- Il12rb2 (interleukin 12 receptor, beta 2)
- Dclk1 (doublecortin-like kinase 1)
- Snrk (SNF related kinase)
- Ppargc1b (peroxisome proliferative activated receptor, gamma, coactivator 1 beta)
- Nuak2 (NUAK family, SNF1-like kinase, 2)
- Cc2d1b (coiled-coil and C2 domain containing 1B)
- Dnajc15 (DnaJ heat shock protein family (Hsp40) member C15)
- Crbn (cereblon)
- Crhr2 (corticotropin releasing hormone receptor 2)
- Cidec (cell death-inducing DFFA-like effector c)
- Ces1g (carboxylesterase 1G)
- Sorbs2 (sorbin and SH3 domain containing 2)
- Cenpo (centromere protein O)
- Tpgs2 (tubulin polyglutamylase complex subunit 2)
- Angptl3 (angiopoietin-like 3)
- Rint1 (RAD50 interactor 1)
- Pabpc4 (poly(A) binding protein, cytoplasmic 4)
- Coq4 (coenzyme Q4)
- Emid1 (EMI domain containing 1)
- Ift80 (intraflagellar transport 80)
- Kif26b (kinesin family member 26B)
- Foxo1 (forkhead box O1)
- Cbl (Cbl proto-oncogene)
- Dgat2 (diacylglycerol O-acyltransferase 2)
- Ucp1 (uncoupling protein 1 (mitochondrial, proton carrier))
- Slc27a5 (solute carrier family 27 (fatty acid transporter), member 5)
